# looking for pathways enriched in bone marrow cells cultured under different mechanical stimuli

Organism: Homo sapiens
Source: Enrichr library Enrichr Users Contributed Lists 2020
Set type: gene lists contributed by users
Resource: https://maayanlab.cloud/Enrichr

Genes (87):
SMPD1 OCSTAMP LY86 OGFOD3 SIL1 NUAK1 CCK PLXDC2 KDM5B PRPF40B CEP170B ENC1 TMEM106C FLNC RASSF8 NES PELI2 HTATIP2 GLIPR1 GALM NIPA1 RTN4RL2 TSKU PPP1R1A TMED4
TSPAN3 TMEM8B CRELD1 SLC48A1 WIPI1 TTC12 GPAM NUMBL AFAP1 ATP9A ADCY9 KCTD17 TMEM9 THRA HSF4 WNK2 MMP13 KLHL22 CCDC80 ATP1A3 TXNDC12 MIMS2 COLEC12 AKAP8L ATG4C
UBXN11 SYNPO MYO1B GPR162 RGS16 COX6A2 KATNAL1 MSANTD3-TMEFF1 POU6F1 PER1 SCN1B AK1 LTBP3 TCN2 HS6ST1 MTURN SGSM1 TXNIP TNC GNA12 GSTM2 TMEFF1 MVD CLEC2L ECM1
PRICKLE2 MT3 CDK18 PCYOX1 THADA SYN1 GSS MMP19 COL24A1 CBR3 AGA ADAMTSL4
